# metal ion transport

Organism: Candida parapsilosis CDC317
Source: Gene Ontology annotations
Aspect: biological process
Evidence codes: IEA electronic annotation

The directed movement of metal ions, any metal ion with an electric charge, into, out of or within a cell, or between cells, by means of some agent such as a transporter or pore.

Genes annotated directly: acts upstream of or within, IEA (13):
ALR1 CPAR2_101870 CPAR2_203490 CPAR2_212080 CPAR2_503090 CPAR2_806710 CPAR2_806720 MNR2 MRS2 SMF12 SMF3 ZRT1 ZRT2

Further genes annotated to more specific terms (24):
- CCH1 (Cch1p)
- CNH1 (Cnh1p)
- CPAR2_209670 (uncharacterized protein)
- CPAR2_212100 (Zn(2+) transporter)
- CPAR2_403020 (Zn(2+) transporter)
- CPAR2_407570 (uncharacterized protein)
- CPAR2_407780 (uncharacterized protein)
- CPAR2_805630 (FTR1 family protein)
- CTR1 (high-affinity Cu transporter)
- CTR2 (low-affinity Cu transporter)
- ENA2 (Na(+)-exporting P-type ATPase)
- FET3
- FLC2 (flavin adenine dinucleotide transporter)
- FRP1 (Frp1p)
- FRP2 (Frp2p)
- FTH2 (Fth2p)
- FTR1
- HAK1 (Hak1p)
- MID1 (Mid1p)
- NHX1 (bifunctional K:H/Na:H antiporter)
- PMC1 (calcium-transporting ATPase)
- PMR1 (Ca(2+)/Mn(2+)-transporting P-type ATPase)
- TOK1 (Tok1p)
- TRK1 (Trk1p)

Identifier: GO:0030001
Parent terms: is a monoatomic cation transport
Child terms with annotated genes: transition metal ion transport (17); potassium ion transport (4); sodium ion transport (2); calcium ion transport (5); magnesium ion transport (5)
